# protein tyrosine kinase activity

Organism: Mus musculus
Source: Gene Ontology annotations
Aspect: molecular function
Evidence codes: EXP inferred from experiment; IBA biological aspect of ancestor; IDA direct assay; IEA electronic annotation; IGI genetic interaction; IMP mutant phenotype; ISO sequence orthology; ISS sequence or structural similarity; TAS traceable author statement

Catalysis of the reaction: ATP + a protein tyrosine = ADP + protein tyrosine phosphate.

Genes annotated directly (56):
- Aatk (apoptosis-associated tyrosine kinase): enables, IDA PMID:11314040; IEA; IBA
- Abl1 (Abl proto-oncogene 1, non-receptor tyrosine kinase): enables, IMP PMID:10825157; EXP PMID:10988075; IDA (has input Plscr1) PMID:11390389; IMP (has input Nfkbia) PMID:12167702; 19 more
- Abl2 (ABL proto-oncogene 2, non-receptor tyrosine kinase): enables, IDA PMID:12748290; IDA (has input Arhgap35) PMID:15084284; IMP (occurs in brain; has input Arhgap35) PMID:15084284; IDA (has input Ptpn11) PMID:18827006; 8 more
- Alk (anaplastic lymphoma kinase): enables, IEA; ISO; ISS
- Blk (Blk proto-oncogene, Src family tyrosine kinase): enables, TAS; IEA; ISS; ISO
- Btk (Bruton agammaglobulinemia tyrosine kinase): enables, IDA PMID:10872802; IDA PMID:11007757; IDA (part of positive regulation of NLRP3 inflammasome complex assembly; has input Nlrp3) PMID:34554188; EXP PMID:7565679; 3 more
- Clk1 (CDC-like kinase 1): enables, IDA PMID:1825055; IDA PMID:1986248; IBA; IEA
- Clk2 (CDC-like kinase 2): enables, IDA PMID:9307018; IBA; IEA
- Clk3 (CDC-like kinase 3): enables, IDA PMID:9307018; IBA; IEA
- Clk4 (CDC like kinase 4): enables, IDA PMID:9307018; IBA; IEA
- Csf1r (colony stimulating factor 1 receptor): enables, TAS; IEA
- Csk (c-src tyrosine kinase): enables, TAS PMID:12612075; IEA; ISS; ISO; 1 more
- Dyrk1a (dual-specificity tyrosine phosphorylation regulated kinase 1a): enables, EXP PMID:20167603; ISS; ISO; IEA
- Dyrk1b (dual-specificity tyrosine phosphorylation regulated kinase 1b): enables, EXP PMID:12633499; IEA
- Dyrk2 (dual-specificity tyrosine phosphorylation regulated kinase 2): enables, ISS; IEA; ISO; ISO PMID:9748265
- Dyrk3 (dual-specificity tyrosine phosphorylation regulated kinase 3): enables, EXP PMID:12356771; EXP PMID:20167603; IEA; ISO; 1 more
- Egfr (epidermal growth factor receptor): enables, IMP (part of negative regulation of epidermal growth factor receptor signaling pathway) PMID:11823423; IDA (occurs in plasma membrane; has input Eps15) PMID:15383614; IMP (occurs in plasma membrane; has input Eps15) PMID:15383614; IDA (directly positively regulates enzyme inhibitor activity) PMID:15962011; 7 more
- Eif2ak3 (eukaryotic translation initiation factor 2 alpha kinase 3): enables, IDA (has input Eif2ak3) PMID:17998206; IEA
- Epha4 (Eph receptor A4): enables, EXP PMID:31439799; IEA
- Ephb2 (Eph receptor B2): enables, IMP (has input Grin1) PMID:21113149; IDA PMID:9883737; IEA
- Erbb2 (erb-b2 receptor tyrosine kinase 2): enables, IGI with Hbegf (part of ERBB2-ERBB4 signaling pathway; occurs in plasma membrane) PMID:12621152; IGI with Egfr (part of ERBB2-EGFR signaling pathway) PMID:16357442; IDA (part of ERBB2-EGFR signaling pathway) PMID:18701712; IDA (part of ERBB2-EGFR signaling pathway; occurs in plasma membrane) PMID:21897861; 10 more
- Erbb3 (erb-b2 receptor tyrosine kinase 3): enables, ISO
- Erbb4 (erb-b2 receptor tyrosine kinase 4): enables, IDA PMID:20943952; IEA; ISO
- Fer (FER tyrosine kinase): enables, IEA; IBA
- Fes (Fes proto-oncogene, tyrosine kinase): enables, TAS; IEA; ISS; IBA; 2 more
- Flt3 (FMS-like tyrosine kinase 3): enables, IDA PMID:8384358; IEA
- Fyn (Fyn proto-oncogene, Src family tyrosine kinase): enables, IDA PMID:10872802; IDA (has input Dab1; part of reelin-mediated signaling pathway) PMID:12526739; IDA PMID:12681493; EXP PMID:16709819; 13 more
- Hck (Hck proto-oncogene, Src family tyrosine kinase): enables, TAS; IEA; ISS; ISO
- Igf1r (insulin-like growth factor I receptor): enables, IMP (part of insulin-like growth factor receptor signaling pathway; directly positively regulates transmembrane receptor protein tyrosine kinase adaptor activity) PMID:12483226; IDA PMID:7799946; IGI with UniProtKB:P08069 (part of insulin-like growth factor receptor signaling pathway; directly positively regulates transmembrane receptor protein tyrosine kinase adaptor activity) PMID:9024787; IEA; 2 more
- Insr (insulin receptor): enables, IDA (part of insulin receptor signaling pathway; has input Shc1) PMID:18838380; IDA (part of insulin receptor signaling pathway; directly positively regulates protein-macromolecule adaptor activity) PMID:8448209; IDA (part of insulin receptor signaling pathway) PMID:8448209; IGI with Irs1 (part of insulin receptor signaling pathway) PMID:9038347; 2 more
- Jak1 (Janus kinase 1): enables, IDA PMID:10872802; IMP (has input PR:000049778; has output PR:000037009) PMID:27671227; IMP (has input PR:000049977; has output PR:000049976) PMID:27671227; IMP (has input PR:000049979; has output PR:000049978) PMID:27671227; 4 more
- Jak2 (Janus kinase 2): enables, EXP PMID:10822380; IDA PMID:10872802; IDA PMID:12147240; IMP PMID:15012602; 11 more
- Jak3 (Janus kinase 3): enables, IDA PMID:10872802; IDA (occurs in T cell) PMID:8022486; IEA; ISO
- Kdr (kinase insert domain protein receptor): enables, EXP PMID:12881528; IEA; ISO
- Lck (lck proto-oncogene, Src family tyrosine kinase): enables, EXP PMID:16709819; IMP PMID:21487392; IDA (occurs in B cell) PMID:7499277; IDA (occurs in T cell) PMID:8175795; 4 more
- Lyn (Lyn proto-oncogene, Src family tyrosine kinase): enables, IDA PMID:10872802; IDA PMID:11672542; EXP PMID:12504103; IDA PMID:12681493; 7 more
- Map2k2 (mitogen-activated protein kinase kinase 2): enables, EXP PMID:10409742; IEA; ISO
- Map2k7 (mitogen-activated protein kinase kinase 7): enables, EXP PMID:9535930; EXP PMID:9891090; ISO; IEA
- Musk (muscle, skeletal, receptor tyrosine kinase): enables, IDA (has input Fnta; directly positively regulates CAAX-protein geranylgeranyltransferase activity) PMID:14622576; IGI with Agrn (part of enzyme-linked receptor protein signaling pathway; part of positive regulation of Rac protein signal transduction; occurs in skeletal muscle fiber; occurs in neuromuscular junction; occurs in postsynaptic membrane) PMID:14622576; IDA (part of positive regulation of Rac protein signal transduction; occurs in postsynaptic membrane) PMID:16794080; IMP (part of enzyme-linked receptor protein signaling pathway; part of positive regulation of Rac protein signal transduction) PMID:8653787; 3 more
- Ntrk1 (neurotrophic tyrosine kinase, receptor, type 1): enables, IEA; ISO; ISO PMID:19029245
- Ntrk2 (neurotrophic tyrosine kinase, receptor, type 2): enables, EXP PMID:27457814; IEA; ISO
- Pkdcc (protein kinase domain containing, cytoplasmic): enables, EXP PMID:25171405; IEA; ISO
- Ptk2 (PTK2 protein tyrosine kinase 2): enables, EXP PMID:1528852; EXP PMID:16298995; EXP PMID:19553453; IMP PMID:25059660; 5 more
- Src (src proto-oncogene, non-receptor tyrosine kinase): enables, IMP (has input Cav2; occurs in lung) PMID:12091389; IMP PMID:14636584; IDA (has input UniProtKB:Q61234) PMID:18044967; EXP PMID:22759635; 6 more
- Syk (spleen tyrosine kinase): enables, IDA PMID:10872802; IMP PMID:16456001; IDA PMID:27609517; IMP PMID:33782605; 9 more
- Tek (TEK receptor tyrosine kinase): enables, IDA PMID:7958865; TAS; IEA; ISO
- Tnk1 (tyrosine kinase, non-receptor, 1): enables, IEA; IBA; ISO
- Tnk2 (tyrosine kinase, non-receptor, 2): enables, IEA; ISO; IBA
- Ttbk1 (tau tubulin kinase 1): enables, ISO
- Ttk (Ttk protein kinase): enables, ISS; IEA
- Ttn (titin): enables, ISO
- Twf1 (twinfilin actin binding protein 1): enables, IDA PMID:9249064
- Wee1 (WEE 1 homolog 1 (S. pombe)): enables, ISS; IBA; IEA; ISO
- Wee2 (WEE1 homolog 2 (S. pombe)): enables, TAS PMID:16169490; TAS PMID:21454751; IBA; IEA
- Yes1 (YES proto-oncogene 1, Src family tyrosine kinase): enables, IDA PMID:26979622; TAS; IEA; ISO
- Zap70 (zeta-chain (TCR) associated protein kinase): enables, IDA PMID:8798454; IDA PMID:9169414; IMP (occurs in T cell) PMID:9208839; IEA; 2 more

Genes annotated directly: enables, IEA; ISS; ISO (9):
Baz1b, Fgfr3, Ltk, Pdgfrb, Ros1, Srms, Txk, Tyk2, Tyro3

Genes annotated directly: enables, IEA; ISO (17):
Met, Epha7, Fgfr2, Ripk2, Axl, Fgfr4, Ret, Ephb1, Kit, Map2k3, Frk, Fgr, Flt4, Ptk6, Flt1, Rps6ka5, Fgfr1

Genes annotated directly: enables, IEA (34):
Bmx, Ddr1, Ddr2, Dstyk, Dyrk4, Eif2ak2, Epha1, Epha2, Epha3, Epha5, Epha6, Epha8, Ephb3, Ephb4, Insrr, Itk, Map2k1, Map2k4, Map2k5, Map2k6, Matk, Melk, Mertk, Mst1r, Ntrk3,
Pbk, Pdgfra, Prkcd, Ptk2b, Styk1, Tec, Tesk1, Tesk2, Tie1

Genes annotated directly: enables, ISS; IEA; ISO (5):
- Mtor (mechanistic target of rapamycin kinase)
- Pkm (pyruvate kinase, muscle)
- Chka (choline kinase alpha)
- Ror2 (receptor tyrosine kinase-like orphan receptor 2)
- Stk16 (serine/threonine kinase 16)

Genes annotated directly: enables, IBA (4):
Hipk4 Hipk3 Hipk2 Hipk1

Shown not to apply (3):
- Erbb3 : enables, ISO
- Ryk (receptor-like tyrosine kinase): enables, IDA PMID:10932185; IDA PMID:1334548
- Ednra (endothelin receptor type A): enables, TAS PMID:11546805

Further genes annotated to more specific terms (17):
- Efemp1 (epidermal growth factor-containing fibulin-like extracellular matrix protein 1)
- Epha10 (Eph receptor A10)
- Ephb6 (Eph receptor B6)
- Fbxw7as1 (F-box and WD-40 domain protein 7 antisense transcript 1)
- Fgfrl1 (fibroblast growth factor receptor-like 1)
- Mup1 (major urinary protein 1)
- Mup11 (major urinary protein 11)
- Mup2 (major urinary protein 2)
- Mup3 (major urinary protein 3)
- Mup4 (major urinary protein 4)
- Mup5 (major urinary protein 5)
- Nrg2 (neuregulin 2)
- Nrp1 (neuropilin 1)
- Nrp2 (neuropilin 2)
- Pdgfrl (platelet-derived growth factor receptor-like)
- Peak1 (pseudopodium-enriched atypical kinase 1)
- Ror1 (receptor tyrosine kinase-like orphan receptor 1)

Identifier: GO:0004713
Synonyms: protein-tyrosine kinase activity
Parent terms: is a protein kinase activity
Child terms with annotated genes: transmembrane receptor protein tyrosine kinase activity (64); non-membrane spanning protein tyrosine kinase activity (47); histone H3Y41 kinase activity (1); histone H2AXY142 kinase activity (1)
